MAFG (MAF bZIP transcription factor G)
Homo sapiens, ChEA3 tissue library, ovary

Content: genes co-expressed with the factor in samples of this tissue

Co-expressed genes (300):
HGS, BBC3, NPLOC4, SRXN1, RBCK1, RAB11FIP5, NFE2L1, CAVIN3, PSMD3, FLYWCH1, PANX2, SLC3A2, CATSPER1, SLC7A5, TPRA1, IGFBP6, LIF, EHBP1L1, CCDC137, ZGLP1, DAZAP1, SH3GL1, P4HB, NYAP1, NMT1,
MYEOV, CARD10, BCAR1, RP11-493L12.6, PACSIN2, SEMA4B, IGFN1, NFKB2, LASP1, IGFBP1, TTLL12, TNIP1, KIFC3, SLCO4A1, CLEC4E, RUSC2, AMIGO2, MNMIP1, ARHGDIA, ITGA3, GSTA8P, PADI1, PLEKHM2, ICAM3, SIRT7,
TSPAN4, MAP7D1, SNRNP70, IER3, NCLN, GIT1, FOXE1, SQSTM1, RP11-443P15.2, SMAD3, CGB7, BAX, ICAM5, CSF1, FTH1, SLX9, LMF2, PROSER2, SPINDOC, PPP2R5B, FAM25A, DUSP5, DVL1, UBE2O, GTPBP2,
UBE2Z, SORBS3, CELA3A, OGFR, DAPK3, RPS6KA4, RP11-96C23.12, B4GALT2, MICALL1, AP3D1, KLC1, NEURL1, ZDHHC7, CORO6, SPSB2, TICAM1, NEURL3, AC007325.2, CYB5R3, IFNL3, THOP1, TMEM250, HK1, RNF126, SLC7A1,
SLC39A13, CSNK1D, ZC3H18, MGLL, TXNRD1, BCKDK, SLC66A1, TRNP1, ENO2, TP53I13, KIAA0930, RFNG, LOC440461, CDC42EP2, ABCC3, FEZF2, TRABD, EWSR1, SUPT6H, TTC7A, QPRT, PIP5KL1, HEBP1, MICE, CLDN2,
POLG, BAIAP2L2, FN3KRP, TRIM74, DDX54, BORCS6, SIRT6, KCTD5, SYDE1, WBP2, RPL38P4, COL7A1, TAF1C, TRIM16L, RP13-104F24.3, ATXN7L3, IER5, ARFGAP1, DNMT3B, CLMB, TRIM25, RALY, GYS1, TKT, GPAT4,
SLX1A, SOCS1, HIP1R, MTCL1, SHB, PHRF1, SH2B3, IL38, IFI35, MAP2K2, TNFSF9, TBC1D20, EPS8L2, FADD, GFER, CEP131, CSNK1G2, GALE, TRMU, SLC2A4RG, SNTA1, AC093838.4, C8orf58, IRAK1, OSGIN1,
NPM1P47, GDF15, RP11-5A19.5, CLCN7, POLR3H, TCHP, RTN4, KLHDC7A, ABCC1, VAT1, ZSWIM9, HMOX1, LARP6, GAR1, CSF3, SMOX, AKR1C1, LOXL2, AC008069.2, CASC3, RAP2CP1, SESN2, AC254788.1, IRF7, FBXL19,
TALDO1, CCM2L, NFATC2IP, FOXF2, LMNB2, PDLIM7, NPRL3, CPT1B, NKIRAS2, DESI1, PIP4P1, MED24, FLII, TAF15, SGTA, C11orf68, KLC2, CHMP4B, EMD, IFNL1, PFKP, TSKU, KLF16, ZNF598, ABL1,
NAT9, INPPL1, ADCY6, HAS3, MTA1, SH3GLB2, AATF, CACTIN, ZNF787, DHRS13, REEP4, AC009120.3, VPS18, DOHH, CHMP1A, DGCR8, RP11-309L24.4, RP11-861E21.3, E4F1, NPPA, HNRNPM, ATP6V0C, AEN, ZNF444, SEPTIN9,
SHMT2, STARD3, FAM229A, ZMIZ2, TMEFF1, MAST2, IKBKG, RAB5C, ASPHD1, RCCD1, COTL1, SLC45A3, STX4, ZNF319, PPAN-P2RY11, SULT1C2, FAM193B, VAV2, HRAS, DUS1L, CD151, RP11-579D7.8, LRRC59, CAVIN1, OTUD5,
ALYREF, PYGB, PFN1, WDR54, NIBAN2, CTB-50L17.10, TOR4A, PGP, E2F4, RAB24, SLC26A11, RETSAT, WDR18, DDX41, CEP170B, INO80E, PIM3, PRODH, XPO6, TAFAZZIN, TMEM214, RIOX1, PERM1, PLEKHN1, UNC119
